Organism: Homo sapiens
Source: miEAA, miRTarBase mature

microRNAs (3):
- hsa-miR-10b-5p
- hsa-miR-484
- hsa-miR-615-3p

microRNA set: MSTO1
